salr (spalt-related)
Drosophila melanogaster, TFLink, small- and large-scale evidence

Targets (29):
plexA-RB NK7.1 puml tty RpS15Aa Sox102F CG3437 CG8360 CG8372 TTLL12 CenG1A CG8892 Pex11 CG34126 Fsn sp3 PlexA fliI RpS3A cu CG9399 CG15747 Vps33B Dp CG3552
CG34126-RB mRpS23 CG8320 Fur1
